Organism: Homo sapiens
Source: ChEA3 tissue library, ovary
Content: genes co-expressed with the factor in samples of this tissue

Co-expressed genes (300):
TMC6, NONOP2, SOX14, NKX2-2, LMNTD2, PGAM5P1, RFPL2, ALG1L3P, RP11-99E15.3, RP11-735A19.2, RP11-206P5.2, ACHE, CTD-2533K21.3, NXT1P1, ZNF317P1, MTND3P4, SLC9A3P1, PRAMEF12, DMRTC2, SPHAR, BSCL2, RP11-560G2.2, PCMTD1P2, FOXN3P1, BTF3P10,
MOS, PCMTD1P1, DCP1B, AC096582.9, RAMP3, RP11-278L15.6, SAA3P, LRFN5, SAPCD2P3, RP11-342M1.7, SKA1, SLITRK2, HOXD12, LIN28AP1, FBRSL1, TGM7, NPBWR1, POM121L1P, AC098831.4, OXCT2P1, VAX1, CICP19, CYCSP45, UNC5A, CPAMD8,
PAICSP5, SRSF7, RP11-546B8.6, ZMYND15, NR2E1, H4C12, CD72, SPSB2, RP11-332L8.1, EEF1A1P13, C6orf89, FCAR, CATSPER4, RTP2, PEX16, AC083875.2, APOA4, RP11-753B7.2, SF3B3, ELMO2, SH2B1, OVOL2, ASB2, THAP12P9, AKAP6,
BMF, RPL36P2, RP5-875H3.2, SH2B2, MSANTD1, PEX14, MGMT, RP11-475E11.9, ZNRF2P2, VPS25, ODR4, CEBPB, RP1-37E16.12, ZNF675, TAC4, OR2C1, TOX3, PIF1, KB-1592A4.16, BRAF, SCAF1, RP11-65E22.2, CUX2, AC130360.7, TOMM22,
RP5-966M1.6, MIGA1, AC003005.4, MGAT4C, RP11-401E5.2, C10orf71, RP11-697E2.9, GLTPD2, RP3-342P20.2, KRTAP5-9, IGKV2OR22-4, MTCO3P11, PPP1R13L, AC241585.1, LLNLR-304A6.2, H3P4, MYL5, RP11-136C24.3, NMRK1, XDH, NEU4, CRP, PILRA, RP11-30B1.1, CLIP1,
PCDHGC5, GAPDHP76, ARHGEF4, RP11-481A20.8, AMD1P4, RP11-428L21.2, RP11-34P13.15, KRR1, RPLP0P2, RANP8, COMMD1, RP11-540D14.8, SLC38A12, SYT6, FAM78A, RP11-820K3.4, TMEM18, OTUB1, AC255093.1, RALGDS, KCNN2, TSSC4, FOXN3, CARHSP1, ZNF773,
RPS15AP16, RP4-570O12.2, PLPP2, RBMY2FP, DEFA1, DNM1P47, RP4-800G7.2, ACTG1P3, EYA4, IWS1, AQP9, CPN1, RP13-1032I1.10, AGAP3, TPI1P1, SMC1A, BOLA2B, TMEM198B, GALNT18, RWDD2A, NRF1, AMIGO3, SCX, NADK, MAST3,
TGM1, PPP1R14D, H2AC15, RAB11B, HOOK2, PRODH2, RAD9A, TXLNGY, DNAJC24, NDUFA7, CYP2T3P, UGT1A7, AC009237.8, CTC-260F20.3, NPIPB3, MRPL46, CLUHP3, HIGD1B, TECRP1, PET100, PTAFR, RP4-591B8.2, CROCCP4, RFXANK, RCSD1,
ARL4D, GAPDHP68, RP11-307N16.6, AC129778.2, ZNF366, INSR, MEFV, MAPK8IP2, PHYHIP, RBSN, SLC17A9, DAB1, PER1, PQBP1, GEM, AC006994.1, CTD-2235C13.1, LPAR2, KISS1R, SLC4A11, RP1-283E3.4, POLR2L, ATP2A3, MPEG1, RP11-162P23.2,
HSPA8P14, MPP2, RP11-347C12.3, RNASEK-C17orf49, NR0B2, GFOD1, CSNK2A2, PTPRA, TUBB4AP1, DNAL1, ASS1P11, KASH5, KRT18P13, CTD-2027I19.2, NKAIN3, SLC13A5, CRLF1, TIPE2, NINJ2, GRAPL, TMEM127, ENPP6, FITM1, ISYNA1, TICAM1,
GAPDHP65, ADM5, MPV17L2, RP11-445J14.1, SAA2, AC136616.1, ZSWIM7, CYP21A2, RP11-777J24.1, MFAP2, HINT3, IQSEC1, PHKG1, GBP5, SLC37A4, NR2F6, RPL32P26, RP4-583P15.15, FOXO3B, TUT4, SELENOO, F11R, RP11-235E17.2, SPATA2P1, ABC7-42404400C24.1,
TMPRSS3, RP11-270M14.1, MRPL14, OPLAH, CRB3, NSMCE1, USP2, ASPG, FAHD1, FBXW9, MT1G, ENG, SAP30BP, BCL3, RP11-655B23.1, CTSG, FAM110B, FAM180B, COX4I2, VPS28, SERPING1, CHDH, CTD-2207O23.3, ULK1, IL32

Transcription factor: JUND (JunD proto-oncogene, AP-1 transcription factor subunit)
